# MAFB (MAF bZIP transcription factor B)

Organism: Homo sapiens
Source: ChEA3 tissue library, endocrine glands
Content: genes co-expressed with the factor in samples of this tissue

Co-expressed genes (300):
PAX1, VMO1, GATA3, PVALB, KIF13B, CXCL16, FOXL2, IPMK, GREM2, LGI2, CADM4, PTN, SYCP2L, MCC, PTPN23, DIRAS1, CISD1, PCDHAC2, FBLN1, GCM2, HSPB8, KANSL1L, MSX2, CHRNA4, SYK,
CASR, RALB, NLRP5, SIX1, RP11-1223D19.5, PCDHAC1, RAPGEF5, BSPRY, TM4SF5, PRLR, PLCL1, ESRRG, CRACD, SLC7A8, AC006994.3, ZNF664, PLAT, ETS2, SMKR1, RAB11FIP5, RAB19, FILIP1L, ADAM23, DSG2, SOCS2,
RNF217, CHGA, NCKIPSD, KLF17P2, VASH2, RTN1, MYO5A, DENND1C, DSC2, RCAN1, EPHA7, PRKCG, LYNX1, YPEL2, EPB41L3, EMILIN2, SEPTIN5, TINF2, LRRC61, RAB6D, MORN5, EZR, PACS1, TNFSF10, GLTPD2,
SGK1, SCAMP5, RAB6C, EFNB3, HMGXB3, LRP10, KLHDC7B, HCG4P3, ROR1, ARHGEF37, SV2A, PPM1H, FAM25C, SLC36A1, FMN2, DMRT2, GAD1, PLA2G3, RAB15, RLN1, OSGIN2, TDRKH, CLIC6, ARF3, DCAF12L2,
CD109, CFAP95, NDRG1, ID2, BX842568.1, TMEM61, SIGLEC5, RAB17, SLC4A2, SLC7A7, ALOX12B, S100A11, CFB, MAGEE1, EMX1, ADGRG2, RNF213, PCDHA13, GPR162, SPTB, EPN3, COBL, MAP7, CCDC86, DOP1B,
ESPN, ENPEP, CD59, DNAH11, KCNJ13, FAM107B, EPOP, DMRT3, FGF19, CGN, ACTN4, IL4R, ACSL3, FBXO2, TPSP2, CLEC2L, MICOS10-NBL1, TBC1D1, B4GALNT4, GCNT1, FLRT3, RTKN, ZMYND15, KIF3B, PDLIM1,
ITGAV, ANKRD34B, CRIM1, RP1-128M12.3, SREBF2, TNFRSF18, MEGF8, PRR18, HSFX1, EEIG1, ZBED10P, SPATA17, DMTN, CH17-140K24.5, KL, TJP2, XXBAC-BPG116M5.17, ATP5PBP5, DCTN1, GPR160, KCNJ16, SYNGR3, MYO6, CHDH, ATP7B,
PTMS, NUCB2, GADD45A, PLCB1, NUCB1, H1-0, TNIP1, STK38L, RP11-554D14.2, PLP1, EPGN, YPEL5, LOC102723475, C10orf71, AC079325.6, ANXA7, DAXX, LRRFIP1, MAGEB17, STEAP3, ALDH3B2, HCAR1, PTGES, NEXMIF, ERP29,
RP11-651K21.1, SLC17A5, ZBTB45P2, CYP1A1, SLC9D1, PGM1, GBP2, PLA1A, OTUD1, ROR2, TTC22, STXBP5, EFCAB14, ARL6, PGCKA1, BCL2L2, COL26A1, MGAT4A, RPL39P36, NXPE2, SYT12, CRIPTOP7, PLA2G4A, PRSS22, HMGA1P8,
B4GALNT3, PDE4A, ARHGAP44, ENTREP2, TSSK5P, SELENOI, SOWAHB, CNNM3, PTHLH, RAP1GAP2, BX842568.2, CDSN, VDR, ATP6AP2, KIAA1549L, N4BP3, GAREM2, ATP1B1, MYO1D, POPDC2, UPK3A, MT-ATP8, ITGA2, MICALL1, GIGYF2,
ABLIM3, FAM171A1, SERINC2, TRIM47, GMIP, RHOV, EPHA1, PALLD, SLC9A2, TEAD2, PARP1, EML2, CAPN2, ACVR1B, PDGFB, PCDHGB2, FRMPD4, PPP1R3B, LACC1, GBP3, ACTR1B, PGM5P4, CTC-559E9.9, CD4, CA11,
EYA2, LYPD6B, PIK3C2G, CITED2, TMEM127, CFAP144, ANO6, PHC1P1, IL17RD, RP11-730A19.9, TC2N, TNK1, CYB561, AC112229.1, SCRN1, SLC31A2, CD40, RIIAD1, KIF5B, CYFIP2, PGLYRP3, CRB3, POU2F3, SHTN1, ABCG4
